Compound: PD085103
Species: Homo sapiens
Database: Probes & Drugs

Targets (5):
- CDK2 (cyclin dependent kinase 2): cellular pActivity 7.07
- CCNE1 (cyclin E1): cellular pActivity 6.99
- AURKA (aurora kinase A): cellular pActivity 6.95
- CDK3 (cyclin dependent kinase 3): cellular pActivity 6.99
- GRK2 (G protein-coupled receptor kinase 2): cellular pActivity 8.41
